Organism: Mus musculus
Source: Enrichr library MGI Mammalian Phenotype Level 4 2024
Set type: genes associated with a phenotype
Resource: http://www.informatics.jax.org/

Genes (31):
Bad, Cidea, Ciita, Cnot6l, Crh, Csf2, Dnajb9, Gpr142, Irs2, Klb, Lep, Lepr, Nos2, Nos3, Oprm1, Or4m1, Pde10a, Pla2g1b, Pnpla2, Ppara, Prf1, Ptprm, Rtn2, Sgms2, Slc2a4,
Slc43a2, Slc5a1, Slc5a2, Stat4, Tlr2, Tlr4

Gene list: Abnormal Circulating Glucose Level MP:0000188
